Organism: Danio rerio
Source: Alliance of Genome Resources disease annotations
Evidence codes: IEA electronic annotation

Associated genes (2):
- ttbk2b (tau tubulin kinase 2b): implicated via orthology, IEA based on TTBK2 (Hsa)
- ttbk2a (tau tubulin kinase 2a): implicated via orthology, IEA based on TTBK2 (Hsa)

Disease: spinocerebellar ataxia 11
An autosomal dominant cerebellar ataxia that is characterized by ataxia, nystagmus, pyramidal abnormalities and peripheral neuropathy, has material basis in mutation in the TTBK2 gene.
Identifier: DOID:0050961
Synonyms: SCA11; spinocerebellar ataxia type 11; TTBK2-related condition
Parent terms: is a autosomal dominant cerebellar ataxia
